Organism: Macaca mulatta
Source: Gene Ontology annotations
Aspect: molecular function
Evidence codes: IEA electronic annotation

Genes annotated directly: enables, IEA (6):
NCEH1 RELA SLC34A2 MTHFD2 STAT5A G6PC1

GO term: phosphate ion binding
Binding to a phosphate ion.
Identifier: GO:0042301
Parent terms: is a anion binding
